PMC5244546-13059 2016 1137 MOESM3 ESM.xlsx-2-Fold-up-gene Name
Homo sapiens, Enrichr library Rummagene signatures

Study: PMC5244546
Set type: gene sets mined from supplementary tables of open-access papers
Resource: https://rummagene.com/

Labelled up (219):
A2M, AADAC, ABCA6, ABCA9, ABCB11, ABCB4, ABCC2, ADAMDEC1, ADAMTS1, ADAMTS4, ADAMTS5, ADAMTS9, ADGRF5, ADGRL2, ADGRL4, ADH1A, ADH1B, ADH1C, AFAP1L1, AKAP12, AMOTL1, ANGPTL2, ANGPTL3, ANK2, APBB2,
APOA2, APOB, ARHGAP29, ASPN, ATP8B1, AURKC, BAAT, BATF3, C1R, C1S, C3, C6, C7, C9, CALCRL, CAMSAP2, CCL2, CCL8, CCN1, CCN2, CD80, CDC26, CDH5, CELSR1, CEP112,
CFH, CFI, CLDN1, CLMP, CNKSR3, COL4A1, COL4A2, CP, CPS1, CREB3L3, CRYAB, CTSL, CTSV, CXCL10, CXCL12, CXCL13, CYP3A5, CYP7B1, DDAH1, DDR2, DNAAF1, DSG2, DST, EMP2, ENPEP,
ENPP1, ERRFI1, ESM1, FAT1, FGA, FGB, FGF7, FGG, FGL1, FITM2, FLRT2, FMOD, FRMD6, FZD4, GAS2L3, GDPD1, GIPC2, GJC1, GNAI1, GNG12, GUCY1A2, HES1, HP, HPR, HPX,
HSD17B6, HSPA4L, HSPB1, HYAL1, IDO1, IGF1, IGFBP2, IL4I1, IL6, INSR, ITIH2, ITLN1, ITLN2, KDR, KIAA1217, KLHL23, KRT18, LAMA5, LAMB1, LEAP2, LHFPL6, LIFR, LIMCH1, LIPG, LRP6,
LYVE1, MAP1B, MCAM, MDK, MIX23, MMP1, MMP10, MMRN2, MPDZ, MPPED2, MS4A4A, MS4A4E, MSR1, MTTP, MYO1B, NAV2, NFIB, NNMT, NOS1AP, NRP1, NRP2, NUPR1, ORM1, ORM2, PAK3,
PCDH17, PDGFRA, PEG10, PIEZO2, PLA2G2A, PLEKHA4, PLG, PLK2, PLS3, PMP22, PODXL, PPFIBP1, PROX1, PSD3, PTGR1, PTPRB, RAI14, RAPH1, RASSF8, RBMS3, RBPMS, REP15, RND3, ROBO4, SAA1,
SAA2, SALL1, SELE, SELENOP, SEMA3A, SERPINE1, SERPINH1, SGK2, SHE, SLC16A9, SLC38A4, SLC41A2, SLC7A2, SMAD9, SOWAHC, SOX7, SPP2, SPRED1, SPRY4, STC1, TAF13, TCEAL9, TDO2, TEAD1, TEK,
TF, TFPI, TIE1, TINAGL1, TLCD2, TM4SF1, TMEM26, TPM2, TPMT, TSPAN12, TTC28, UGT3A1, UGT3A2, VCAM1, VGLL3, YAP1, ZNF160, ZNF347, ZNF665
